Set: SLC9A3R2
Species: Homo sapiens
Database: Harmonizome dataset Pathway Commons Protein-Protein Interactions
Description: solute carrier family 9, subfamily A (NHE3, cation proton antiporter 3), member 3 regulator 2. This gene encodes a member of the NHERF family of PDZ scaffolding proteins. These proteins mediate many cellular processes by binding to and regulating the membrane expression and protein-protein interactions of membrane receptors and transport proteins. The encoded protein plays a role in intestinal sodium absorption by regulating the activity of the sodium/hydrogen exchanger 3, and may also regulate the cystic fibrosis transmembrane regulator (CFTR) ion channel. Alternatively spliced transcript variants encoding multiple isoforms have been observed for this gene. [provided by RefSeq, Nov 2011] (NCBI Entrez Gene Database, 9351)
Link: http://www.ncbi.nlm.nih.gov/gene/9351
Set type: interacting protein
Association: protein-protein associations from low-throughput or high-throughput protein-protein interaction data
Measurement: association by data aggregation

Genes (211):
ABCC4 ABI1 ABI2 ACAD9 ACTN4 ADAP1 ADORA2B ADRB2 AIFM1 AKT1 AKT2 AKT3 AMOT AMOTL1 AMOTL2 APC ARAP3 ARF6 ARHGEF4 ARHGEF7 ATP2B2 ATP5IF1 ATXN2L BRK1 BTK
BUB3 C1orf116 CALU CAPRIN1 CCDC85C CDK11A CFTR CHD8 COPB1 CSE1L CSNK1D CSTB CYFIP2 CYTH1 CYTH2 CYTH3 DCAF7 DHX8 DNAJA1 DNAJA2 DNAJB1 DOCK9 DOK1 DYRK1A ELOC
EMD EPB41L5 EPS8 ERBIN EZR FKBP5 GAB1 GSN HCLS1 HIF1AN HRAS HSP90AB1 HSPA1B HSPA1L HSPA2 HSPA5 HSPA7 HSPA9 HSPD1 IPO7 IRS1 ITGB4 ITK KCNJ1 KPNB1
LATS1 LEMD3 LIN7C LMNA LMO7 LPAR1 LPAR2 LRCH1 MAPK1 MCC MPDZ MTOR NCKAP1 NF2 NHERF1 NPC2 NUDT19 NUP155 NUSAP1 OPA1 OTUD7B P2RY1 PABPC1 PALS1 PARD3
PATJ PCMT1 PDCD6 PDGFRB PDLIM7 PDPK1 PDZK1 PHLPP1 PHLPP2 PIK3CA PJA1 PLCB2 PLCB3 PODXL PPP1CA PPP2R1A PPP5C PPT1 PRKACA PRKDC PSMD2 PSPC1 PTEN PTH1R PTPN14
PTPN6 RAB11FIP5 RAC1 RAE1 RAPGEF2 RBM15 RCN1 RCN2 RDX RPL29 RPL3 RPL4 RTN4 S100A7 S100A9 SACK1G SCRIB SEPTIN11 SGK1 SGK3 SIAH1 SIK3 SIN3A SLC22A4 SLC22A5
SLC22A9 SLC25A12 SLC26A3 SLC34A1 SLC9A3 SLCO1A2 SLCO3A1 SMAD2 SMAD3 SMAD4 SMARCA2 SMURF2 SNHG32 SNW1 SNX27 SNX4 SOS1 SPTLC1 SQOR SRY SUGT1 TACO1 TAFAZZIN TBC1D10A TCP1
TFG THEM6 TJP2 TMEM43 TOMM40 TP53BP2 TPM3 TRIP6 TST U2AF2 UBC UBE2M UBE3A USP1 USP12 USP46 USP7 VAT1 VAV2 WASF1 WASF2 WBP2 WDR20 WDR48 WWP2
WWTR1 XPO1 YAP1 YTHDF2 YWHAB YWHAE YWHAH YWHAQ YWHAZ YY1 ZFYVE9
